r4 part of reticulotegmental nucleus, shell portion
Mus musculus, Enrichr library Allen Brain Atlas

Set type: genes expressed above or below the brain average in a brain structure
Resource: http://www.brain-map.org/

Up-regulated or higher (301):
Paqr8, Nxph2, Usp50, Adamtsl5, Chrm2, Yif1a, Ggct, Lrrc34, Gsx2, Psmd1, Ldlrap1, Fbxo17, Pfdn4, Ampd2, Sema3e, Cdh7, Hoxb5, Vasp, Xiap, Scn10a, Tbxas1, Rnf19b, Grin3a, Ryk, Atp8a2,
Tle2, C2ORF72, Slco2a1, Adamts2, Sipa1l2, Cdyl2, Glrx5, Fsd1, Hdac8, Zfp385b, Cdh23, Panx2, Mfsd6, Steap4, Eml2, Tshz2, Slc35h1, Slc36a4, Mrap2, Plk3, Spen, Csdc2, Abhd11, Cdc42bpg, Baz2b,
Pilrb1, Sgpp2, Traf7, Clic6, Irx2, Nherf2, Rchy1, Zyx, Traf5, Slc6a8, Rorc, Folr2, Slco3a1, Hook3, Usp39, Pym1, Tnni3, Osbpl6, Snrk, Tnfrsf21, Ocm, Fbxl21, Eef1d, C1ORF233, Dennd5a,
Rab30, Agr3, Sirt4, Impg1, Pglyrp2, Mastl, A1bg, Ttl, Nup210, Cdca7, Slc7a1, Elmod3, Exog, Frmpd4, Pias4, Myom3, Plg, Pknox1, Prss42, ZNF764, Abhd10, Smtnl2, Rabl2, Slc4a3, Slc25a31,
Trip11, Tbx15, Nme5, Acrbp, Sgo2a, Apba1, Vars1, Taf13, Grn, Tbc1d9b, Ccdc8, Hsd17b7, Mgat5, Slc27a4, Insl6, Elp3, Mpzl2, Cacng1, Snap91, Ndst4, Sfn, Esrrg, Rassf6, Tcp11l1, Casp2,
Abca7, Dbnl, Atp5f1a, Arhgef12, Stat6, Ermp1, Zcwpw1, Pfkfb2, Emd, Pcdhb16, Zdhhc12, Iqsec3, Odf4, Rgs6, Clca2, Pkmyt1, Lctl, Lif, Napg, S100a3, Emilin2, Cimap1d, Dgkq, Dmwd, Caprin1,
Rragb, Slc22a23, Ropn1l, Pomc, Cept1, Zfyve9, Dnajc9, Sec16b, Usp8, Hdx, Rhoj, Nod2, Uap1, Adarb1, Ndufa6, Vps11, Clrn3, Upf2, Mepe, Grm8, Orc3, Pou2f1, Bpifb1, Iqsec1, Apc2,
Dennd2c, Atpsckmt, Utrn, ZNF384, Pdlim2, Scnn1g, C10ORF88, Ethe1, Taok2, Optn, Slc35b2, Cotl1, Pdgfrl, Ephb3, Rnf41, Pttg1ip, Msh6, Rnf115, Spp1, Hrh1, Pnpla6, Galntl5, Mthfsd, Glp1r, Miga1,
Cenpq, Etv3, Ccdc39, Kat5, C1ORF74, Nrbp1, Dock5, Tmem65, Rnf222, Ube2n, Klhl34, Pex14, Osbpl5, Dennd4b, Acadm, Lrp2bp, Arhgap44, Patz1, Pou2af3, Gldn, Or52d1, Tfpi, Bend3, Snrnp25, Cish,
Reep5, Qprt, Coq7, Crebzf, Ints3, Mark4, TAS2R7, Pde8a, Carmil2, Slc38a4, Sptlc3, Pars2, B3gnt8, Tagln3, PIH1D3, Stxbp1, Tmcc2, Anln, Nodal, Dnlz, Tcf12, Nfam1, Stx8, Tyw3, Neu2,
Efnb1, Zfp521, Zfp217, Gpr37, Tfrc, Mtmr4, Gmps, Fgf15, Kank4, Zmpste24, Tmem190, Etv6, Adamdec1, Insl5, Mcm3, Cyth2, Pank4, Ank1, Mab21l2, Elf4, Pdik1l, Esrrb, Sec24a, Hoxb13, Anxa5,
Dip2c, Synj2bp, Spryd4, Sclt1, Mtus2, Etnk2, Aldh16a1, Mpp4, Crtac1, Ndufs8, Itgb5, Abraxas2, Pkig, Fam168b, Msto1, St6gal2, Nlrp2, Trim8, Pcdhga1, Pdcd1, Cdan1, Col27a1, Tsfm, Plaat1, Pcdhac1,
Gls

Down-regulated or lower (300):
A2m, Acvr2b, Adam12, Adap2, Afp, Ajap1, Amotl2, Ang, Ano7, Ap4s1, Apoa1, Apobec4, Por, Arhgap28, Arl15, Armc3, Asf1b, Asrgl1, Atf1, B9d1, Bace2, Bmper, Bpifc, C10ORF107, C11ORF63,
C11ORF74, C11ORF91, C2ORF40, C2ORF80, C3ORF70, C5ORF28, Cacna1g, Cadps2, Camk1, Cbfb, Ccdc57, Ccdc86, Cd177, Cd3d, Cdc40, Cdc6, Cdt1, Celf3, Cenpo, Chrna3, Cib1, Cldn18, Clec10a, Clec4n, Cox18,
Cpne7, Cspg4, Ctsh, CXORF57, Cyp27b1, Dkk1, Dlg2, Dlk2, Dnajc5b, Doc2b, Drc5, Ebf4, Ecm2, Egflam, Elovl7, Epha2, Erbin, Erlin2, Etv4, Eya1, Eya2, Fabp7, Fads2, Fezf2, Fgfbp1,
Foxc1, Frat2, Frmd6, Fsip1, Fstl4, Ftmt, Gabra2, Gal3st2, Galnt13, Galr3, Gdpd2, Gnb4, Gpbp1, Gpr33, Gpr55, Gramd4, Gstk1, Guf1, Hemgn, Herc6, Hexd, Hey2, Hk2, Hoxd3, Hpgd,
Htra4, Hus1b, Id4, Ier5l, Igfals, Igsf9, Il18, Il1rap, Il4ra, Il7r, Inpp5d, Itgal, Jpt2, Kcne5, Kcnip2, Kcnk15, Kcnk18, Kcnk5, Kctd13, KIAA0040, Kif11, Klhl6, Krt1, Krt27, Krt4,
Krt76, Lamc2, Lepr, Lhpp, LOC100132146, LOC101928761, Lrg1, Lrrc23, Lrrc8b, Lss, Ltbr, Ly6h, Lyg2, Maoa, Megf10, Met, Mgat4c, Atr, Mmp14, Mmrn1, Mov10, Mpp7, Mrc2, Ms4a2, Mst1r,
Mtnr1b, Nmi, Ncan, Necab1, Nek6, Nipal4, Noc4l, Nol4, Npm3, Ntn1, Nudt13, Odad2, Oprk1, Or14j1, Or1l8, Or1q1, Or2c1, Ovgp1, P2ry1, Paqr3, Paqr6, Pcdh20, Pcdh8, Pcdhga5, Pcdhga7,
Pcdhga9, Pde7b, Pdzrn4, Pex7, Pfkfb4, Pigw, Pik3r6, Plec, Plekhh2, Plpp5, Pnma3, Pole, Polr1f, Popdc1, Postn, Ppp1r3b, Prag1, Pramel13, Prkcg, Prkcq, Prrg1, Psme2, Ptchd3, Ptprk, Ptpro,
Pwwp3b, Rab3c, Rab8b, Rac3, Rarres1, Raver2, Rbpms, Rcn1, Rccd1, Rdh11, Rfx4, Rgs13, Rims3, Ripor2, Rnf169, Rorb, Rpe65, Rybp, S100a13, Samd14, Sash3, Satl1, Saxo2, Saxo6, Scgb1a1,
Scgb3a1, Scml4, Scube2, Senp1, Serp2, Serpinb9, Serpinc1, Sgcd, Sgms2, Sh2d4a, Shisa7, Shroom4, Six6, Slc25a18, Slc26a9, Slc28a1, Slc37a1, Slc38a11, Slc44a5, Slco2b1, Spats2l, Spef2, Spock3, Sprr3, Spz1,
Sra1, Srpk3, St8sia6, Stag3, Stk32a, Stoml3, Styk1, Syt6, Tas2r131, Tdrd5, Thbs2, Themis, Thoc1, Tigd5, Tinagl1, Tmem167, Tmem212, Tmem221, Tmem47, Tmem8b, Tmprss11e, Tom1l1, Tram1, Trappc6a, Trim40,
Trim45, Trim50, Tsnaxip1, Uaca, Ugt1a1, Unc5d, Upk3a, Vip, Vrk1, Vwa3b, Vwa5b1, Wfdc5, Xcr1, Xkr4, Zbtb37, Zdhhc1, Zdhhc2, Zfp14, Zfp467, Zfp580, Zmat1, Zmynd10, ZNF502, ZNF7, ZNF91
